Organism: Homo sapiens
Source: ENCODE eCLIP, as collected in the RBP Gene Set Collection v1.0
Content: genes whose RNA carries reproducible eCLIP peaks of the protein in the named cell line

Bound RNAs (367):
ABCC3, ABHD17A, ACAP3, ACSF2, ACTB, ACTN4, ACVR2B, AGAP1, AGFG2, AGRN, AKT1, AMD1, AMDHD2, ANKMY1, ANKRD11, ANP32A, AOPEP, AP3D1, ARFGAP1, ARFRP1, ARHGAP5, ARHGEF10L, ARID3A, ASPSCR1, ATF4,
ATN1, ATP11A, ATXN1, AXIN2, BAIAP2, BCAR1, BCL2L2-PABPN1, BCOR, BICRAL, BIRC6, BIVM, BIVM-ERCC5, BLACAT1, BOK, BOP1, BRD1, BRD3, BRI3, BSG, C19orf25, C20orf204, C2orf72, CACNA1H, CALM2, CAPN15,
CAPRIN2, CCDC106, CDC42EP1, CDK2AP1, CDKN1A, CENPX, CEP170B, CERS2, CHD1-DT, CHD9, CHFR, CHMP6, CIC, COL18A1, COPE, CORO7-PAM16, CPSF1, CROCCP2, CRTC1, CSNK1G2, CTBP1, CTDSP1, CUL4A, CUX1, CYBA,
D2HGDH, DAZAP1, DEAF1, DHX8, DIDO1, DNAJC5, DOCK1, DOT1L, DRD4, DUSP9, DUXAP9, DVL1, EEF1D, EFNA2, EIF4A1, EIF5A, EP300, EPS8L2, ERF, ERRFI1, ESRRA, FAM114A1, FAM169A, FAM20C, FAR2P1,
FARP1, FASN, FBRSL1, FBXL3, FBXO31, FGFR3, FGFRL1, FMNL2, FNDC3B, FOXO1, FTCD, GATA2-AS1, GATD1-DT, GLI4, GNB1, GNPTG, GOLGA3, GPR35, GSE1, GUK1, GUSBP18, HBP1, HDAC4, HDLBP, HMGA2,
HNRNPF, HNRNPH1, HNRNPU, HS6ST1, IER2, IGF2BP3, ING5, KCTD15, KDM7A, KEAP1, KLC1, KLF10, KLHL22, KRTAP5-AS1, LAMA5, LARP1, LARP1B, LEMD1, LENG8, LINC00511, LINC03073, LMAN2, LNCTAM34A, LPCAT1, LRRC41,
LTBP3, LZTS2, MACROD1, MAD1L1, MAFG, MAFK, MAT2A, MATR3, MBD3, MCF2L, MCRIP2, MEGF6, MGAT5, MIA2, MICALL2, MIDN, MIR103A2, MIR17HG, MIR23AHG, MIR3176, MIR574, MIR647, MIRLET7IHG, MNT, MRPL12,
MTA1, MTCL2, MTHFD1L, MTSS2, MVD, MXD4, NACC2, NAP1L4, NBR2, NCKAP1, NCOA2, NECAB3, NEU4, NFE2L2, NHSL1-AS1, NIBAN2, NINL, NKD1, NOL4L, NOTUM, NPAS2, NPDC1, NPEPL1, NPM1, NR5A1,
NSD2, NSMF, NT5DC2, NTMT1, NUP210, OAF, OAZ1, PABPN1, PACS2, PACSIN3, PAM16, PANK2, PC, PCYT2, PDXK, PEG3, PFKL, PHF10, PHRF1, PIEZO1, PIGQ, PIP4K2B, PKD1P3, PKD1P6, PKD1P6-NPIPP1,
PLEC, PLEKHA7, PLXNB1, PLXNB2, PNPLA2, PNPLA3, POLR3E, PPIA, PPP1CB, PPP2CB, PPP2R3B, PPP6R2, PRMT2IP, PRPSAP1, PRR7-AS1, PTBP1, PTMA, PTOV1, PTP4A1, PTP4A3, PTPRF, PTPRN2, PTTG1IP, PUF60, PXDC1,
QSER1, RAB35, RABL6, RAI1, RBM14, RBM14-RBM4, RER1, RHBDF2, RHBDL1, RNF126, ROCK2, RPS6KA3, RRBP1, RREB1, RTEL1, RTEL1-TNFRSF6B, RXRA, SACK1H, SARDH, SBF1, SBNO2, SCRIB, SDC1, SDF4, SEC16A,
SEMA4C, SENP3-EIF4A1, SEPTIN9, SERGEF, SH3BP2, SH3TC1, SH3YL1, SHANK2, SHANK3, SIN3A, SIRT7, SKI, SLC12A7, SLC16A3, SLC17A9, SLC19A1, SLC2A4RG, SLC38A3, SLC39A14, SLC66A2, SLC67A1, SLC7A5, SLCO4A1, SMG1P3, SND1,
SNORD3B-1, SPATS2L, SPHK1, SPIRE2, SPON2, SPTBN1, SQSTM1, SS18L1, ST3GAL6, STK25, STX16-NPEPL1, TAF4, TARBP1, TBC1D24, TBL3, TBX2-AS1, TCEA2, TCF25, TEX22, THUMPD3-AS1, TIMM13, TLE5, TMC6, TMEM181, TMEM276-ZFTRAF1,
TNFRSF19, TNK2, TNRC18, TPD52L2, TRABD, TRIB3, TRIM65, TRIO, TRIP13, TRNP1, TSNARE1, TSPAN4, TTYH3, UBALD1, UBE2D3, UBE2I, UCKL1, UICLM, ULK1, UNKL, UVSSA, VAV2, VPS9D1, VWA1, WDR6,
WNK2, WWC2, YWHAZ, ZBTB4, ZBTB7A, ZC3H3, ZDHHC8, ZFPM1, ZFTRAF1, ZIM2, ZNF276, ZNF580, ZNF581, ZNF787, ZNRF3, ZSWIM8, ZXDC

RNA-binding protein and cell line: FKBP4 HepG2
